# ubiquitin-like protein conjugating enzyme binding

Organism: Canis lupus familiaris
Source: Gene Ontology annotations
Aspect: molecular function
Evidence codes: IEA electronic annotation

Binding to a ubiquitin-like protein conjugating enzyme such as ubiquitin conjugating enzyme.

Genes annotated directly (3):
- UBA2 (ubiquitin like modifier activating enzyme 2): enables, IEA
- RNF5 (ring finger protein 5): enables, IEA
- RPS3 (ribosomal protein S3): enables, IEA

Further genes annotated to more specific terms (26):
SIAH2, RNF125, MARCHF7, DCUN1D1, AUP1, RNF217, A0A8I3P8I3, ZMYM2, ARIH1, DCUN1D2, DCUN1D4, DCUN1D3, RNF19A, DCUN1D5, UBE3D, RNF180, ANKIB1, SIAH1, ARIH2, PRKN, RNF144A, MARCHF6, SIAH3, RNF14, TOLLIP,
RNF144B

Identifier: GO:0044390
Synonyms: E2 protein ligase binding; small protein conjugating enzyme binding
Parent terms: is a enzyme binding
Child terms with annotated genes: ubiquitin conjugating enzyme binding (26)
